# protein import into mitochondrial outer membrane (GO:0045040)

Organism: Saccharomyces cerevisiae
Source: YeastEnrichr library GO Biological Process 2018
Set type: genes annotated to a Gene Ontology biological process

Genes (10):
- SAM50 (SAM complex subunit SAM50)
- TOM22 (Tom22p)
- DJP1 (Djp1p)
- SAM35 (SAM complex subunit SAM35)
- MMM1 (ERMES complex subunit MMM1)
- MIM1 (Mim1p)
- MIM2 (Mim2p)
- SAM37 (SAM complex subunit SAM37)
- TOM7 (Tom7p)
- MDM10 (Mdm10p)
